Organism: Homo sapiens
Source: GenCC gene-disease validity submissions

Genes (1):
- GCDH: definitive (autosomal recessive, ClinGen) PMID:3182847 PMID:7795610; moderate (autosomal recessive, Genomics England PanelApp); strong (autosomal recessive, Labcorp Genetics (formerly Invitae)) PMID:231670 PMID:10699052; definitive (autosomal recessive, Myriad Women's Health); 4 more

Disease: glutaryl-CoA dehydrogenase deficiency
Identifier: MONDO:0009281
